Organism: Homo sapiens
Source: Harmonizome dataset GDSC Cell Line Gene Expression Profiles
Set type: cell line
Association: gene-cell line associations by differential expression of gene across cell lines
Measurement: gene expression by microarray

High expression (133):
MTHFD1 SLC52A1 GMPR2 ATF7IP2 KRT4 FADD AFG3L2 TLR5 RNASEH2A TTC23 GEMIN4 OXA1L THADA CHD8 TNK1 APEX1 CNOT1 ABCC5 OR2H1 PARP2 ALPG PLD2 DAO PADI3 LY6D
UBAC1 XRCC6 B3GNT4 NDUFA8 SCGB1A1 GABRP KLF15 ALDH3A1 NDUFV1 CCNB1IP1 RPUSD2 RPL3L SAGE1 EIF3D ADAMTS12 MSLN NPC2 TP53TG1 CROCC ASB4 SLC39A2 DUOX1 MUC4 RBM23 EPB42
COQ9 KLK13 TNFSF10 KRT13 RNF122 CLPB INVS GABRA1 PRSS21 ETFB FZD10 FOSB COX4I1 TOP2A MPPED2 CAMSAP2 ABCD4 CHRNG PLA2G2E GPKOW RPL35 PPP1R12B ARHGEF4 VRK1 XRCC3
UGT2A1 SLC25A31 CHAF1A SERPINI2 PPFIA1 BIK CELA3B GSTP1 MASP1 MMP13 THTPA KLK11 ATP6V1B1 NDUFS8 B3GALT4 ACACA DOC2A DLK2 PALM ATP8B3 HCG26 CYP2U1 SUSD4 ALPL FAT2
KCNC4 KRT5 RNPEP GALR3 OLFML2A CALB1 TBC1D22A NR4A1 AQP3 CDK18 FLOT2 PSMG2 ALG12 IER2 CEL OPRM1 AHSA1 ZFR2 CTTN PCDHA5 HOXD12 CDH5 KLK8 RIBC2 DTL
HSD17B3 TRAP1 RAD51 SSH3 DNAJC4 PRC1 EGFL6 RPP25

Low expression (138):
SEC22B SNRNP27 SEC24A SCN11A NFYA ATF6B TRIM23 GDAP2 SEC61G YAF2 USP15 KIF2A STAM HUS1 NFKBIB MAN1A1 RNF25 ARID3A UBE2K CHUK SLC16A6 ANAPC10 SIRT1 USF2 BMI1
EIF1AY RAB5A SLC3A1 HEXA CHST5 SATL1 SNAPC2 DCAF13 ZNF468 HIPK1 IMPA1 HEMK2 ELOC IFT81 SREK1 SSR3 VN1R1 NOL6 ERBIN NAPA COX11 AGFG1 WDR48 CRYBB2 NIPA2
ZNF292 CALU ZFP37 UFM1 BRAF UBE2NL GAB2 ZNF143 ZNF573 RNF5 TMEM33 PRPF18 MED8 LINS1 PTN ZNF430 CCDC90B LOC155060 SLC25A51 CHRNA9 CCT6A WASHC4 PCNP VCP FANCF
LAMTOR5 SOS2 VEZF1 SMAD2 RNF115 ATP6V0B PPP5C ZNF202 SON TLR4 DISC1 NRAS CAPZA2 DHX29 CASD1 DNAJC6 ZNF432 KCTD5 MEF2D PITRM1 SMG5 RAB28 COLGALT2 ZFP30 SETD4
VLDLR SLC38A12 KIN UBA2 HSPA13 RCHY1 IGFBP4 ZMYM5 DNAJB6 CHMP5 ZNF207 ZNF443 PPID ARF4 RAPGEF2 GPATCH3 GNAI3 FBXO22 BCAS2 ZNF8 DYRK1A RIF1 THAP12 CD79B POMT2
NUP58 MTMR6 B3GNT2 ZNF20 SIKE1 EIF4G2 NDUFS4 CDH11 SEC14L1 UBE2J1 MTREX SEC23IP RAB6A

Set: TE-9
A immortal human esophagus-derived cell line cell that has the characteristics: Human esophageal squamous cell carcinoma (poorly differentiated) cell line. Not transplantable to nude mouse. TKG0260 (Deposited from Tohoku Univ.). (Cell Line Ontology, CLO_0051379)
